Organism: Sus scrofa
Source: Gene Ontology annotations
Aspect: biological process
Evidence codes: IEA electronic annotation

Genes annotated directly (1):
- AMPD2 (adenosine monophosphate deaminase 2): involved in, IEA

Further genes annotated to more specific terms (8):
ADK, ADSL, ADA, ADSS1, HPRT1, AMPD1, APRT, AMPD3

GO term: purine ribonucleotide salvage
Any process which produces a purine ribonucleotide from derivatives of it, without de novo synthesis.
Identifier: GO:0106380
Parent terms: is a purine ribonucleotide biosynthetic process; is a purine nucleotide salvage
Child terms with annotated genes: GMP salvage (4); IMP salvage (5); AMP salvage (5)
